Compound: TPCK
Species: Homo sapiens
Database: DGIdb

Targets (18):
- ALDH1A1 (aldehyde dehydrogenase 1 family member A1): DTC
- ATAD5 (ATPase family AAA domain containing 5): DTC
- ATXN2 (ataxin 2): DTC
- CYP1A2 (cytochrome P450 family 1 subfamily A member 2): DTC
- CYP2C19 (cytochrome P450 family 2 subfamily C member 19): DTC
- CYP2C9 (cytochrome P450 family 2 subfamily C member 9): DTC
- CYP3A4 (cytochrome P450 family 3 subfamily A member 4): DTC
- GMNN (geminin DNA replication inhibitor): DTC
- HIF1A (hypoxia inducible factor 1 subunit alpha): DTC
- HPGD (15-hydroxyprostaglandin dehydrogenase): DTC
- NFE2L2 (NFE2 like bZIP transcription factor 2): DTC
- NPSR1 (neuropeptide S receptor 1): DTC
- RGS4 (regulator of G protein signaling 4): DTC
- TARDBP (TAR DNA binding protein): DTC
- THPO (thrombopoietin): DTC
- TP53 (tumor protein p53): DTC
- USP1 (ubiquitin specific peptidase 1): DTC
- VDR (vitamin D receptor): DTC
